# siRNA-independent facultative heterochromatin formation

Organism: Schizosaccharomyces pombe
Source: Gene Ontology annotations
Aspect: biological process
Evidence codes: IMP mutant phenotype

The formation of facultative heterochromatin into a heterochromatin domain, enriched in histone H3 methylated on lysine 9 (H3K9me), by a process independent of small interfering RNAs.

Genes annotated directly (8):
- clr3 (class 2 histone deacetylase Clr3): involved in, IMP PMID:29618061
- sir2 (histone deacetylase, Sirtuin family, NAD-dependent Sir2): involved in, IMP PMID:22144463
- red1 (protein Red1): involved in, IMP PMID:22144463; IMP PMID:24210919
- clr4 (histone lysine H3-K9 methyltransferase (Suv39) Clr4): involved in, IMP PMID:22144463
- iss10 (protein Iss10): involved in, IMP PMID:24210919
- mmi1 (YTH family RNA-binding protein Mmi1): involved in, IMP PMID:22144463; IMP PMID:26942678
- mtl1 (exosome RNA helicase subunit Mtl1): involved in, IMP PMID:24210919
- set1 (histone H3-K4 methyltransferase Set1): involved in, IMP PMID:29618061

Identifier: GO:1902794
Synonyms: heterochromatin island assembly; heterochromatin island formation; siRNA-independent facultative heterochromatin assembly
Parent terms: is a facultative heterochromatin formation
